GO term: DNA replication origin binding
Species: Candida albicans SC5314
Database: Gene Ontology annotations
Description: Binding to a DNA replication origin, a unique DNA sequence of a replicon at which DNA replication is initiated and proceeds bidirectionally or unidirectionally.
Identifier: GO:0003688
Parent terms: is a sequence-specific double-stranded DNA binding
Aspect: molecular function
Evidence codes: IBA biological aspect of ancestor; IEA electronic annotation

Genes annotated directly (1):
- POL1 (DNA-directed DNA polymerase alpha catalytic subunit): enables, IEA; IBA

Genes annotated directly: enables, IBA (9):
CAALFM_C107260CA CDC6 ORC2 ORC3 CAALFM_CR03340CA CDC45 ORC4 ORC1 ORC5
